Organism: Homo sapiens
Source: Harmonizome dataset Reactome Pathways 2024
Set type: pathway
Association: protein-pathway associations from curated pathways
Measurement: association by literature curation

Genes (58):
- ADAM10 (ADAM metallopeptidase domain 10)
- ADAM17 (ADAM metallopeptidase domain 17)
- APH1A (aph-1A gamma-secretase subunit)
- APH1B (aph-1B gamma-secretase subunit)
- CCNC (cyclin C)
- CDK8 (cyclin dependent kinase 8)
- CREBBP (CREB binding lysine acetyltransferase)
- CUL1 (cullin 1)
- DLL1 (delta like canonical Notch ligand 1)
- DLL4 (delta like canonical Notch ligand 4)
- EP300 (EP300 lysine acetyltransferase)
- FBXW7 (F-box and WD repeat domain containing 7)
- HDAC1 (histone deacetylase 1)
- HDAC10 (histone deacetylase 10)
- HDAC11 (histone deacetylase 11)
- HDAC2 (histone deacetylase 2)
- HDAC3 (histone deacetylase 3)
- HDAC4 (histone deacetylase 4)
- HDAC5 (histone deacetylase 5)
- HDAC6 (histone deacetylase 6)
- HDAC7 (histone deacetylase 7)
- HDAC8 (histone deacetylase 8)
- HDAC9 (histone deacetylase 9)
- HES1 (hes family bHLH transcription factor 1)
- HES5 (hes family bHLH transcription factor 5)
- HEY1 (hes related family bHLH transcription factor with YRPW motif 1)
- HEY2 (hes related family bHLH transcription factor with YRPW motif 2)
- HEYL (hes related family bHLH transcription factor with YRPW motif like)
- JAG1 (jagged canonical Notch ligand 1)
- JAG2 (jagged canonical Notch ligand 2)
- KAT2A (lysine acetyltransferase 2A)
- KAT2B (lysine acetyltransferase 2B)
- MAML1 (mastermind like transcriptional coactivator 1)
- MAML2 (mastermind like transcriptional coactivator 2)
- MAML3 (mastermind like transcriptional coactivator 3)
- MAMLD1 (mastermind like domain containing 1)
- MIB1 (MIB E3 ubiquitin protein ligase 1)
- MIB2 (MIB E3 ubiquitin protein ligase 2)
- MYC (MYC proto-oncogene, bHLH transcription factor)
- NCOR1 (nuclear receptor corepressor 1)
- NCOR2 (nuclear receptor corepressor 2)
- NCSTN (nicastrin)
- NEURL1 (neuralized E3 ubiquitin protein ligase 1)
- NEURL1B (neuralized E3 ubiquitin protein ligase 1B)
- NOTCH1 (notch receptor 1)
- PSEN1 (presenilin 1)
- PSEN2 (presenilin 2)
- PSENEN (presenilin enhancer, gamma-secretase subunit)
- RBPJ (recombination signal binding protein for immunoglobulin kappa J region)
- RBX1 (ring-box 1)
- RPS27A (ribosomal protein S27a)
- SKP1 (S-phase kinase associated protein 1)
- SNW1 (SNW domain containing 1)
- TBL1X (transducin beta like 1 X-linked)
- TBL1XR1 (TBL1X/Y related 1)
- UBA52 (ubiquitin A-52 residue ribosomal protein fusion product 1)
- UBB (ubiquitin B)
- UBC (ubiquitin C)

Gene set: Constitutive Signaling by NOTCH1 PEST Domain Mutants
Link: https://reactome.org/PathwayBrowser/#/R-HSA-2644606
